Achondroplasia
Homo sapiens, Enrichr library DisGeNET

Set type: genes associated with a disease
Resource: https://www.disgenet.org

Genes (26):
- ACAN (aggrecan)
- AGT (angiotensinogen)
- BCL2 (BCL2 apoptosis regulator)
- CNP (2',3'-cyclic nucleotide 3' phosphodiesterase)
- COL10A1 (collagen type X alpha 1 chain)
- COL2A1 (collagen type II alpha 1 chain)
- CYP2C19 (cytochrome P450 family 2 subfamily C member 19)
- DCN (decorin)
- EDN3 (endothelin 3)
- EPHB2 (EPH receptor B2)
- FGF1 (fibroblast growth factor 1)
- FGF2 (fibroblast growth factor 2)
- FGFR2 (fibroblast growth factor receptor 2)
- FGFR3 (fibroblast growth factor receptor 3)
- GH1 (growth hormone 1)
- MAPK1 (mitogen-activated protein kinase 1)
- MAPK3 (mitogen-activated protein kinase 3)
- NLRP3 (NLR family pyrin domain containing 3)
- NPPC (natriuretic peptide C)
- NPR2 (natriuretic peptide receptor 2)
- PTH (parathyroid hormone)
- PTHLH (parathyroid hormone like hormone)
- PTRH1 (peptidyl-tRNA hydrolase 1 homolog)
- SNAI1 (snail family transcriptional repressor 1)
- SPRED2 (sprouty related EVH1 domain containing 2)
- TP63 (tumor protein p63)
